SPATA31H1 (Homo sapiens): relations recorded in curated interaction databases

SPATA31H1 interacts with DDX39A (BioGRID) [PMID 32393512]; MYC (IntAct) [PMID 21150319]; PRC1 (BioGRID) [PMID 31586073]; ZRANB1 (BioGRID) [PMID 35944360].